Organism: Homo sapiens
Source: miEAA, miRTarBase mature

microRNAs (3):
- hsa-miR-125b-5p
- hsa-miR-145-5p
- hsa-miR-542-3p

microRNA set: ANGPT2
